TCF7L2 (transcription factor 7 like 2)
Homo sapiens, TFLink, small-scale evidence

Targets (71):
- GATA3 (GATA binding protein 3): chromatin immunoprecipitation assay, inferred by curator [GTRD, TRRUST]; PMID 29087512, 27924024, 22951069
- KRT1 (keratin 1): inferred by curator [TFactS_via_DoRothea]; PMID 22761861, 12200448
- BCL2L2 (BCL2 like 2): chromatin immunoprecipitation assay, inferred by curator [GTRD, ReMap, TFactS_via_DoRothea]; PMID 22761861, 19124064, 29126285, 27924024
- AKT1 (AKT serine/threonine kinase 1): chromatin immunoprecipitation assay, inferred by curator [ReMap, TFactS_via_DoRothea]; PMID 29126285, 22761861, 15888491
- CCND1 (cyclin D1): chromatin immunoprecipitation assay, inferred by curator [GTRD, IntAct_via_DoRothEA, KEGG_via_DoRothEA, ReMap, TRRUST]; PMID 29126285, 24234451, 27899662, 20459685, 27924024, 19778454 and 3 more
- SKP2 (S-phase kinase associated protein 2): chromatin immunoprecipitation assay, inferred by curator [GTRD, ReMap, TRRUST]; PMID 29087512, 19174556, 29126285, 27924024
- CCL2 (C-C motif chemokine ligand 2): chromatin immunoprecipitation assay, inferred by curator [GTRD, ReMap, TFactS_via_DoRothea]; PMID 22761861, 29126285, 27924024, 16003740
- BCL2 (BCL2 apoptosis regulator): chromatin immunoprecipitation assay, inferred by curator [GTRD, ReMap, TRRUST]; PMID 29087512, 29126285, 27924024, 23671559
- APCDD1 (APC down-regulated 1): chromatin immunoprecipitation assay, inferred by curator [GTRD, ReMap, TFactS_via_DoRothea]; PMID 22761861, 12384519, 29126285, 27924024
- MITF (melanocyte inducing transcription factor): chromatin immunoprecipitation assay, inferred by curator [GTRD, TRRUST]; PMID 21519923, 29087512, 27924024
- ENC1 (ectodermal-neural cortex 1): chromatin immunoprecipitation assay, inferred by curator [GTRD, ReMap, TFactS_via_DoRothea]; PMID 11691783, 22761861, 29126285, 27924024
- FST (follistatin): chromatin immunoprecipitation assay, inferred by curator [GTRD, ReMap, TFactS_via_DoRothea, TRRUST]; PMID 29126285, 18948405, 15579438, 22761861, 27924024, 24667650 and 1 more
- PTTG1 (PTTG1 regulator of sister chromatid separation, securin): chromatin immunoprecipitation assay, inferred by curator [ReMap, TFactS_via_DoRothea]; PMID 29126285, 16705313, 15514942, 22761861
- MMP26 (matrix metallopeptidase 26): inferred by curator [TFactS_via_DoRothea]; PMID 15006646, 11931652, 22761861
- ERBB3 (erb-b2 receptor tyrosine kinase 3): chromatin immunoprecipitation assay, inferred by curator [GTRD, IntAct_via_DoRothEA]; PMID 21741601, 27924024, 24234451
- MMP1 (matrix metallopeptidase 1): chromatin immunoprecipitation assay, inferred by curator [ReMap, TFactS_via_DoRothea]; PMID 22761861, 12384519, 29126285
- CNTNAP2 (contactin associated protein 2): chromatin immunoprecipitation assay, inferred by curator [GTRD, TRRUST]; PMID 22777675, 29087512, 27924024
- TCF7 (transcription factor 7): chromatin immunoprecipitation assay, inferred by curator [GTRD, ReMap, TFactS_via_DoRothea]; PMID 29126285, 22761861, 27924024, 10489374, 15473860
- STARD7 (StAR related lipid transfer domain containing 7): chromatin immunoprecipitation assay, inferred by curator [ReMap, TRRUST]; PMID 29087512, 29126285, 21622533
- TBXT (T-box transcription factor T): chromatin immunoprecipitation assay, inferred by curator [GTRD, ReMap, TFactS_via_DoRothea]; PMID 29126285, 18948405, 10953028, 14575694, 15579438, 12234972 and 7 more
- ACVRL1 (activin A receptor like type 1): chromatin immunoprecipitation assay, inferred by curator [GTRD, TRRUST]; PMID 20803090, 29087512, 27924024
- CCN2 (cellular communication network factor 2): chromatin immunoprecipitation assay, inferred by curator [GTRD, ReMap, TFactS_via_DoRothea]; PMID 22761861, 29126285, 27924024, 12200448
- CTNNB1 (catenin beta 1): chromatin immunoprecipitation assay, inferred by curator [GTRD, TFactS_via_DoRothea, TRRUST]; PMID 14706452, 24317174, 22761861, 27924024, 29087512
- DKK1 (dickkopf Wnt signaling pathway inhibitor 1): chromatin immunoprecipitation assay, inferred by curator [GTRD, ReMap, TFactS_via_DoRothea]; PMID 29126285, 22761861, 27924024, 15592430, 15592505
- PLD1 (phospholipase D1): chromatin immunoprecipitation assay, inferred by curator [GTRD, ReMap, TRRUST]; PMID 20442281, 29087512, 29126285, 27924024
- SNAI2 (snail family transcriptional repressor 2): chromatin immunoprecipitation assay, inferred by curator [GTRD, KEGG_via_DoRothEA, ReMap, TRRUST]; PMID 29126285, 27899662, 27924024, 20128911, 29087512
- VCAN (versican): chromatin immunoprecipitation assay, inferred by curator [ReMap, TFactS_via_DoRothea, TRRUST]; PMID 29126285, 12095419, 15579438, 15668231, 22761861, 29087512 and 1 more
- DAPK2 (death associated protein kinase 2): inferred by curator [TFactS_via_DoRothea]; PMID 22761861, 18957423
- IGFBP6 (insulin like growth factor binding protein 6): inferred by curator [TFactS_via_DoRothea]; PMID 22761861, 14737101
- TGIF1 (TGFB induced factor homeobox 1): chromatin immunoprecipitation assay, inferred by curator [GTRD, IntAct_via_DoRothEA, ReMap]; PMID 25873176, 29126285, 27924024, 24234451
- SRSF3 (serine and arginine rich splicing factor 3): chromatin immunoprecipitation assay, inferred by curator [GTRD, ReMap, TFactS_via_DoRothea]; PMID 22761861, 29126285, 27924024, 18952824
- BIRC5 (baculoviral IAP repeat containing 5): chromatin immunoprecipitation assay, inferred by curator [KEGG_via_DoRothEA, ReMap, TRRUST]; PMID 29126285, 20331626, 27899662, 19131553, 19778454, 29087512 and 1 more
- FGF18 (fibroblast growth factor 18): chromatin immunoprecipitation assay, inferred by curator [GTRD, ReMap, TFactS_via_DoRothea]; PMID 14559787, 22761861, 29126285, 27924024
- GLCE (glucuronic acid epimerase): chromatin immunoprecipitation assay, electrophoretic mobility shift assay, inferred by curator [GTRD, HTRI, ReMap, TFactS_via_DoRothea, TRRUST]; PMID 29126285, 15853773, 22761861, 27924024, 22805760, 29087512 and 1 more
- MYBL2 (MYB proto-oncogene like 2): chromatin immunoprecipitation assay, inferred by curator [ReMap, TFactS_via_DoRothea]; PMID 16959035, 29126285, 22761861
- WNT4 (Wnt family member 4): inferred by curator [TRRUST]; PMID 29087512, 21436631
- BIRC7 (baculoviral IAP repeat containing 7): inferred by curator [TFactS_via_DoRothea]; PMID 22761861, 17660948
- DEFA6 (defensin alpha 6): inferred by curator [TRRUST]; PMID 19221600, 29087512
- PTEN (phosphatase and tensin homolog): chromatin immunoprecipitation assay, inferred by curator [GTRD, ReMap, TRRUST]; PMID 21132538, 29087512, 29126285, 27924024
- LEF1 (lymphoid enhancer binding factor 1): chromatin immunoprecipitation assay, inferred by curator [GTRD, IntAct_via_DoRothEA, ReMap, TFactS_via_DoRothea]; PMID 11326276, 29126285, 22014570, 24234451, 22761861, 27924024 and 2 more
- HECA (HECA ribonucleoprotein granule regulator): chromatin immunoprecipitation assay, inferred by curator [ReMap, TRRUST]; PMID 22100912, 29087512, 29126285
- CD44 (CD44 molecule (IN blood group)): chromatin immunoprecipitation assay, inferred by curator [GTRD, ReMap, TFactS_via_DoRothea, TRRUST]; PMID 29126285, 12782598, 16311123, 18483247, 10027409, 22761861 and 2 more
- KLF4 (KLF transcription factor 4): chromatin immunoprecipitation assay, inferred by curator [GTRD, TRRUST]; PMID 27924024, 29087512, 18977346
- AMHR2 (anti-Mullerian hormone receptor type 2): chromatin immunoprecipitation assay, inferred by curator [ReMap, TFactS_via_DoRothea]; PMID 22761861, 29126285, 12724325
- NTSR1 (neurotensin receptor 1): chromatin immunoprecipitation assay, inferred by curator [GTRD, ReMap, TFactS_via_DoRothea]; PMID 22761861, 27924024, 29126285, 16299383
- BAMBI (BMP and activin membrane bound inhibitor): chromatin immunoprecipitation assay, inferred by curator [GTRD, ReMap, TFactS_via_DoRothea]; PMID 29126285, 12782598, 22761861, 27924024, 14660579
- UBE2B (ubiquitin conjugating enzyme E2 B): chromatin immunoprecipitation assay, inferred by curator [GTRD, ReMap, TFactS_via_DoRothea]; PMID 29126285, 22761861, 17050667, 27924024
- DEFA5 (defensin alpha 5): inferred by curator [TRRUST]; PMID 19221600, 29087512
- GLI2 (GLI family zinc finger 2): chromatin immunoprecipitation assay, inferred by curator [GTRD, TFactS_via_DoRothea]; PMID 22761861, 27924024, 19797115
- JUN (Jun proto-oncogene, AP-1 transcription factor subunit): chromatin immunoprecipitation assay, inferred by curator [GTRD, ReMap, TRRUST]; PMID 29087512, 29126285, 27924024, 19671687
- EDN1 (endothelin 1): chromatin immunoprecipitation assay, inferred by curator [GTRD, ReMap, TFactS_via_DoRothea]; PMID 22761861, 15558022, 29126285, 27924024
- SP5 (Sp5 transcription factor): chromatin immunoprecipitation assay, inferred by curator [GTRD, ReMap, TFactS_via_DoRothea]; PMID 29126285, 17090534, 16273202, 22761861, 27924024
- AXIN2 (axin 2): chromatin immunoprecipitation assay, inferred by curator [GTRD, IntAct_via_DoRothEA, KEGG_via_DoRothEA, ReMap, TFactS_via_DoRothea]; PMID 22014570, 29126285, 24234451, 27899662, 11809808, 22761861 and 5 more
- CXCL8 (C-X-C motif chemokine ligand 8): chromatin immunoprecipitation assay, inferred by curator [GTRD, ReMap, TFactS_via_DoRothea]; PMID 29126285, 12200448, 22761861, 27924024, 16132617
- WWC1 (WW and C2 domain containing 1): chromatin immunoprecipitation assay, inferred by curator [GTRD, ReMap, TRRUST]; PMID 24072042, 29087512, 29126285, 27924024
- NRXN1 (neurexin 1): chromatin immunoprecipitation assay, inferred by curator [GTRD, TRRUST]; PMID 22777675, 29087512, 27924024
- INHA (inhibin subunit alpha): chromatin immunoprecipitation assay, inferred by curator [GTRD, TFactS_via_DoRothea]; PMID 22761861, 12732619, 12861022, 27924024
- TNFRSF11B (TNF receptor superfamily member 11b): chromatin immunoprecipitation assay, inferred by curator [GTRD, TFactS_via_DoRothea]; PMID 22761861, 27924024, 18676739
- VEGFA (vascular endothelial growth factor A): chromatin immunoprecipitation assay, inferred by curator [ReMap, TRRUST]; PMID 29087512, 29126285, 15940626
- CDX1 (caudal type homeobox 1): chromatin immunoprecipitation assay, inferred by curator [GTRD, ReMap, TFactS_via_DoRothea]; PMID 11997022, 29126285, 22761861, 27924024, 10934025, 12446687
- ABCB1 (ATP binding cassette subfamily B member 1): chromatin immunoprecipitation assay, inferred by curator [GTRD, TFactS_via_DoRothea, TRRUST]; PMID 22761861, 20459685, 27924024, 15592430, 29087512, 10987283 and 1 more
- STAT3 (signal transducer and activator of transcription 3): chromatin immunoprecipitation assay, inferred by curator [GTRD, ReMap, TFactS_via_DoRothea, TRRUST]; PMID 29126285, 22761861, 18602747, 27924024, 29087512
- CLEC4C (C-type lectin domain family 4 member C): inferred by curator [TRRUST]; PMID 29087512, 20483924
- VIM (vimentin): chromatin immunoprecipitation assay, inferred by curator [GTRD, ReMap, TFactS_via_DoRothea, TRRUST]; PMID 29126285, 22761861, 27924024, 29087512, 12750294
- PTGS2 (prostaglandin-endoperoxide synthase 2): chromatin immunoprecipitation assay, inferred by curator [GTRD, ReMap, TRRUST]; PMID 27924024, 29087512, 29126285, 11396184
- MMP7 (matrix metallopeptidase 7): inferred by curator [KEGG_via_DoRothEA, TFactS_via_DoRothea]; PMID 12782598, 12200448, 27899662, 12958188, 22761861, 15457508 and 2 more
- NOTUM (notum, palmitoleoyl-protein carboxylesterase): chromatin immunoprecipitation assay, inferred by curator [GTRD, ReMap, TFactS_via_DoRothea, TRRUST]; PMID 29126285, 18429952, 22761861, 27924024, 15473860, 29087512
- CYP26A1 (cytochrome P450 family 26 subfamily A member 1): chromatin immunoprecipitation assay, inferred by curator [GTRD, ReMap, TFactS_via_DoRothea]; PMID 22761861, 27924024, 29126285, 16885356
- LGR5 (leucine rich repeat containing G protein-coupled receptor 5): chromatin immunoprecipitation assay, inferred by curator [GTRD, ReMap, TRRUST]; PMID 29126285, 29087512, 21436631, 27924024
- MYC (MYC proto-oncogene, bHLH transcription factor): chromatin immunoprecipitation assay, inferred by curator [FANTOM4_via_DoRothEA, GTRD, HTRI, IntAct_via_DoRothEA, KEGG_via_DoRothEA, ReMap, TFactS_via_DoRothea, TRRUST]; PMID 29126285, 12095419, 27899662, 21533051, 27924024, 18852287 and 15 more
- EPCAM (epithelial cell adhesion molecule): chromatin immunoprecipitation assay, inferred by curator [GTRD, ReMap, TFactS_via_DoRothea]; PMID 18006828, 22761861, 29126285, 27924024
